# response to arsenic-containing substance

Organism: Saccharomyces cerevisiae S288C
Source: Gene Ontology annotations
Aspect: biological process
Evidence codes: HMP high-throughput mutant phenotype; IDA direct assay; IMP mutant phenotype; TAS traceable author statement

Any process that results in a change in state or activity of a cell or an organism (in terms of movement, secretion, enzyme production, gene expression, etc.) as a result of an arsenic stimulus from compounds containing arsenic, including arsenates, arsenites, and arsenides.

Genes annotated directly (5):
- MET30 (ubiquitin-binding SDF ubiquitin ligase complex subunit MET30): involved in, IDA PMID:15689486
- MET4 (Met4p): involved in, IDA PMID:15689486
- YAP1 (DNA-binding transcription factor YAP1): involved in, HMP PMID:15575969
- ARR2 (Arr2p): involved in, TAS PMID:10801893
- TIM18 (Tim18p): involved in, IMP PMID:17922641

Further genes annotated to more specific terms (6):
- TMC1 (Tmc1p)
- ARR1 (Arr1p)
- MSN4 (stress-responsive transcriptional activator MSN4)
- MSN2 (stress-responsive transcriptional activator MSN2)
- RPN4 (stress-regulated transcription factor RPN4)
- CUZ1 (Cuz1p)

Identifier: GO:0046685
Synonyms: response to arsenic
Parent terms: is a response to chemical
Child terms with annotated genes: cellular response to arsenic-containing substance (6); response to arsenite ion (1)
